Gene set: Abnormal Cricoid Cartilage Morphology MP:0002258
Species: Mus musculus
Database: Enrichr library MGI Mammalian Phenotype Level 4 2024
Set type: genes associated with a phenotype
Resource: http://www.informatics.jax.org/

Genes (10):
Rarg, Rara, Hoxa3, Bmp7, Foxc1, Aldh1a2, Zic3, Rxra, Bmper, Hoxa5
